Organism: Mus musculus
Source: Alliance of Genome Resources curated wild-type expression (part 15 of 17)
Aspect: anatomical structure
Further genes annotated only to more specific terms: 3832

Genes expressed here, continued:
- Mbnl2: (TS28, northern) PMID:12915312; (TS24, RT-PCR) PMID:20009516; 2 more
- Pkd1l2: (TS28, knock-in reporter) PMID:24194600
- Golgb1: (TS21, immunohistochemistry) PMID:28509431
- Rhobtb2: (TS28, northern) PMID:12426103; (TS17, RNA in situ) PMID:15567721; 1 more
- Mmgt1: (TS23, RNA in situ) PMID:21267068
- Tmem258: (TS28, RT-PCR) PMID:15967598
- Myd88: (TS25, RT-PCR) PMID:22666391; (TS27, RT-PCR) PMID:22666391; 6 more
- Noc3l: (TS28, RT-PCR) PMID:11146508
- Vgll3: (TS28, northern) PMID:19118645; (TS23, RNA in situ) PMID:19118645
- Tbx2: (TS24, RNA in situ) PMID:24952961; (TS19, RNA in situ) PMID:24952961; 3 more
- Klhl34: (TS23, RNA in situ) PMID:21267068
- Lats2: (TS28, knock-in reporter); (TS28, RT-PCR); 1 more
- Aif1: (TS28, immunohistochemistry) PMID:38719197; (TS28, immunohistochemistry) PMID:26604141; 7 more
- Sdc2: (TS28, northern) PMID:8187643
- Nrg1: (TS27, RT-PCR) PMID:15306553; (TS24, RNA in situ) PMID:24952961; 6 more
- Mlx: (TS26, RNA in situ) PMID:24952961; (TS28, knock-in reporter) PMID:24194600; 4 more
- Txnrd2: (TS28, RT-PCR) PMID:14614146; (TS27, RT-PCR) PMID:14614146; 3 more
- Fam161a: (TS28, knock-in reporter) PMID:24194600
- Add2: (TS23, RNA in situ) PMID:21267068
- Gabre: (TS26, RNA in situ) PMID:24952961; (TS21, RNA in situ) PMID:24952961; 2 more
- Rnf112: (TS28, knock-in reporter) PMID:24194600
- Mir135a-2: (TS20, RNA in situ) PMID:30578296
- Chlsn: (TS28, knock-in reporter) PMID:24194600
- Angptl7 (angiopoietin-like 7): (TS28, RNA in situ) PMID:24952961
- Pmpcb: (TS28, knock-in reporter) PMID:24194600
- Fermt2: (TS28, northern) PMID:16876785; (TS28, RT-PCR) PMID:16876785
- Hcn2: (TS28, western) PMID:34429357; (TS26, RT-PCR) PMID:34429357; 3 more
- Mir154: (TS27, RT-PCR) PMID:19264764
- Clk2: (TS28, northern) PMID:9307018
- Gna13: (TS26, RT-PCR) PMID:27489999; (TS28, RT-PCR) PMID:27489999; 3 more
- Ephb3 (Eph receptor B3): (TS28, northern) PMID:7478528; (TS19, RNA in situ) PMID:24952961; 5 more
- Rtn2: (TS28, northern) PMID:9530622; (TS28, RT-PCR) PMID:9530622
- Otx2: (TS17, knock-in reporter) PMID:17980036; (TS17, knock-in reporter) PMID:15201224; 25 more
- Pla2g7: (TS22, RT-PCR) PMID:19164599; (TS28, RT-PCR) PMID:19164599
- Dapk1: (TS28, knock-in reporter) PMID:24194600
- Racgap1: (TS20, knock-in reporter) PMID:11287179; (TS28, northern) PMID:11287179
- Runx2 (runt related transcription factor 2): (TS28, RT-PCR) PMID:19121369; (TS28, RNA in situ) PMID:24952961; 2 more
- Mboat7: (TS28, knock-in reporter) PMID:24194600; (TS28, western) PMID:23097495
- Ank2: (TS22, RT-PCR) PMID:35313230; (TS28, RT-PCR) PMID:35313230; 5 more
- Msh6: (TS23, northern) PMID:8812455; (TS26, northern) PMID:8812455; 3 more
- Rbm26: (TS28, knock-in reporter) PMID:24194600; (TS21, RT-PCR) PMID:16033648; 1 more
- Pfn1: (TS28, western) PMID:11274401
- Kpna1: (TS28, western) PMID:21479251; (TS28, RT-PCR); 1 more
- Slc1a6: (TS24, RNA in situ) PMID:24952961; (TS28, RNA in situ) PMID:24952961; 3 more
- Faah (fatty acid amide hydrolase): (TS24, RNA in situ) PMID:24952961; (TS26, RNA in situ) PMID:24952961; 3 more
- Katnal1: (TS28, RT-PCR) PMID:22654668
- Gata2: (TS28, RNA in situ) PMID:24952961; (TS17, RNA in situ) PMID:24146773; 10 more
- Zfp36: (TS28, RT-PCR)
- Smarce1: (TS21, RNA in situ) PMID:24952961; (TS26, RNA in situ) PMID:24952961; 5 more
- Gm43190: (TS28, RT-PCR) PMID:29716997
- Slc15a3 (solute carrier family 15, member 3): (TS28, knock-in reporter) PMID:24194600
- Ipo13: (TS28, western) PMID:23605716; (TS21, western) PMID:23605716; 9 more
- Foxb2: (TS19, RNA in situ) PMID:24952961; (TS24, RNA in situ) PMID:24952961; 6 more
- Plod1: (TS28, RT-PCR) PMID:11157981
- Jmjd8: (TS28, knock-in reporter) PMID:24194600
- Actn1: (TS26, RT-PCR) PMID:26391954
- Hsd11b1: (TS28, RNA in situ) PMID:24952961
- Psg16 (pregnancy specific beta-1-glycoprotein 16): (TS28, RT-PCR) PMID:8618851; (TS28, northern) PMID:8618851
- Nepn: (TS28, RT-PCR) PMID:16990280; (TS28, RT-PCR) PMID:31861348
- Mgarp (mitochondria localized glutamic acid rich protein): (TS28, RT-PCR) PMID:31202927
- Napa: (TS20, northern) PMID:8013662; (TS28, northern) PMID:8013662; 6 more
- Scn8a: (TS27, RT-PCR) PMID:9295353; (TS28, RT-PCR) PMID:22875929; 3 more
- Slc22a8: (TS28, RT-PCR) PMID:19417012
- Mkks (McKusick-Kaufman syndrome): (TS21, RT-PCR) PMID:34093381; (TS28, RT-PCR) PMID:16170314
- Ate1: (TS28, northern) PMID:10805755
- Mtus1: (TS21, RT-PCR) PMID:24288149; (TS17, RT-PCR) PMID:24288149; 3 more
- Myo1f: (TS28, RT-PCR) PMID:15112104
- Gpat4: (TS28, northern) PMID:16449762
- Zfp24: (TS21, RNA in situ) PMID:24952961; (TS28, northern) PMID:10542327; 4 more
- Cap2: (TS27, western) PMID:34204261
- Pcdhga2: (TS25, RT-PCR) PMID:19956686
- Cd84 (CD84 antigen): (TS28, RT-PCR) PMID:11401431
- Cd99: (TS28, northern) PMID:15978751; (TS28, western) PMID:15978751
- Adam10: (TS26, RNA in situ) PMID:24952961; (TS24, RNA in situ) PMID:24952961; 5 more
- Gm12680: (TS28, RT-PCR) PMID:29716997
- Tgfbr3: (TS19, RNA in situ) PMID:24952961; (TS28, RNA in situ) PMID:24952961; 3 more
- Vamp8: (TS28, knock-in reporter) PMID:24194600
- Gpr151: (TS28, knock-in reporter); (TS28, RT-PCR); 1 more
- Fdps: (TS23, RNA in situ) PMID:21267068; (TS28, RT-PCR) PMID:19633360
- Ca10 (carbonic anhydrase 10): (TS28, RNA in situ) PMID:24952961; (TS21, RNA in situ) PMID:24952961; 7 more
- Dnd1: (TS27, RT-PCR) PMID:16033648; (TS21, RT-PCR) PMID:16033648
- Pam16: (TS26, immunohistochemistry) PMID:12704206; (TS20, immunohistochemistry) PMID:12704206; 2 more
- Cct2: (TS21, RNA in situ) PMID:14651920; (TS27, RNA in situ) PMID:14651920; 1 more
- B3galt4: (TS27, RT-PCR) PMID:17883393; (TS24, RT-PCR) PMID:17883393; 5 more
- Ehd3: (TS28, northern) PMID:12121420; (TS23, RNA in situ) PMID:21267068
- Chat: (TS19, RNA in situ) PMID:24952961; (TS28, RNA in situ) PMID:24952961; 5 more
- P2rx6: (TS28, knock-in reporter) PMID:24194600
- Use1: (TS28, RT-PCR) PMID:16939003
- Nrgnos: (TS25, RNA in situ) PMID:20693275; (TS27, RNA in situ) PMID:20693275; 5 more
- Pear1: (TS20, RT-PCR) PMID:19915564
- Lrp12: (TS23, RNA in situ) PMID:21267068
- Grb2: (TS27, RNA in situ) PMID:7689150; (TS28, western) PMID:11163269; 2 more
- Six3os1: (TS28, RT-PCR) PMID:15703187
- Tbx3os1: (TS28, RT-PCR) PMID:29716997
- Tle1 (transducin-like enhancer of split 1): (TS21, RNA in situ) PMID:24952961; (TS24, RNA in situ) PMID:24952961; 3 more
- Gabrr1: (TS28, RNA in situ) PMID:24952961; (TS28, western) PMID:20123002
- Lamc1 (laminin, gamma 1): (TS27, northern) PMID:7882992; (TS20, northern) PMID:8359228
- Wtap: (TS28, RT-PCR) PMID:11001926
- Disc1: (TS23, western) PMID:15381924; (TS24, RNA in situ) PMID:14960334; 12 more
- Mettl3: (TS26, western) PMID:35874829; (TS26, RT-PCR) PMID:35874829
- Sp5: (TS28, knock-in reporter) PMID:24194600
- Casp8: (TS28, northern) PMID:9654089; (TS28, northern) PMID:9837723; 1 more
- Vcan: (TS28, RT-PCR) PMID:34195596; (TS28, RT-PCR) PMID:29222454; 10 more
- Daxx: (TS28, RT-PCR) PMID:15112104
- Rbm10: (TS21, RT-PCR) PMID:16033648; (TS27, RT-PCR) PMID:16033648
- Lims1: (TS19, RNA in situ) PMID:24952961
- Cox7a2: (TS28, northern) PMID:9615220
- E2f6: (TS22, RT-PCR) PMID:14614146; (TS24, RNA in situ) PMID:24952961; 13 more
- Fpgs: (TS28, RT-PCR)
- Glis1: (TS28, RT-PCR) PMID:12042312; (TS28, RT-PCR) PMID:21654807; 1 more
- Polr1g: (TS28, knock-in reporter) PMID:24194600
- Pax8: (TS27, RNase protection) PMID:9205117; (TS21, RNA in situ) PMID:24952961; 5 more
- Gjd4: (TS24, RT-PCR) PMID:15466892; (TS24, western) PMID:15466892; 2 more
- Evx1 (even-skipped homeobox 1): (TS19, RNA in situ) PMID:24952961; (TS28, RNA in situ) PMID:24952961; 3 more
- Scube1: (TS28, RNA in situ) PMID:24952961; (TS24, RNA in situ) PMID:24952961; 3 more
- Pcnt: (TS24, RNA in situ) PMID:24952961; (TS26, RNA in situ) PMID:24952961; 8 more
- Pglyrp4: (TS28, RT-PCR) PMID:15177568
- Cit: (TS21, RNA in situ) PMID:24952961; (TS28, northern) PMID:8543060; 4 more
- Pik3ip1: (TS28, northern) PMID:17475214
- Cyth1: (TS27, RT-PCR) PMID:30674481
- Med28: (TS28, knock-in reporter) PMID:24194600
- Mmrn1: (TS28, knock-in reporter) PMID:24194600; (TS28, RT-PCR) PMID:14996434
- Mllt11: (TS23, RNA in situ) PMID:21267068
- D11Pas61: (TS28, RT-PCR) PMID:12383505
- Tbx21: (TS28, RNA in situ) PMID:24952961; (TS26, RT-PCR) PMID:31291246; 2 more
- Ccdc88c: (TS27, western) PMID:28746879; (TS28, knock-in reporter) PMID:28746879
- Taar2: (TS28, knock-in reporter) PMID:24194600
- C1qtnf2: (TS28, knock-in reporter) PMID:24194600; (TS28, RT-PCR) PMID:18330590
- Foxj2: (TS22, RNA in situ) PMID:11025217; (TS26, RNA in situ) PMID:24952961; 5 more
- D1Pas1: (TS28, knock-in reporter) PMID:24194600
- Tppp: (TS28, knock-in reporter) PMID:24194600; (TS23, RNA in situ) PMID:21267068
- Vipr1: (TS28, RNA in situ) PMID:24952961
- Meox1: (TS28, RNA in situ) PMID:24952961
- Bicd1 (BICD cargo adaptor 1): (TS28, northern) PMID:9367685
- Gga3: (TS27, western) PMID:22291915; (TS26, western) PMID:22291915; 2 more
- Epyc: (TS24, RNA in situ) PMID:15582152; (TS22, RNA in situ) PMID:15582152
- Gnmt: (TS27, RT-PCR) PMID:34702858; (TS21, RT-PCR) PMID:34702858; 5 more
- Pnma3: (TS27, RT-PCR) PMID:15908953
- Ptprn2: (TS28, northern) PMID:8681804
- Ift43 (intraflagellar transport 43): (TS28, knock-in reporter) PMID:24194600
- Pkdcc: (TS28, northern) PMID:19097194
- Hectd2: (TS28, knock-in reporter) PMID:24194600
- Ppp1r13b: (TS28, western) PMID:18304521
- Upf3b: (TS28, RT-PCR) PMID:23821644; (TS27, RT-PCR) PMID:23821644; 3 more
- Cyb5r3 (cytochrome b5 reductase 3): (TS28, knock-in reporter) PMID:24194600
- Chrna6 (cholinergic receptor, nicotinic, alpha polypeptide 6): (TS21, RNA in situ) PMID:24952961; (TS26, RNA in situ) PMID:24952961; 3 more
- Insm1 (insulinoma-associated 1): (TS27, northern) PMID:12079283; (TS28, northern) PMID:12079283
- Camk2g: (TS28, RT-PCR) PMID:19776387; (TS23, RNA in situ) PMID:21267068
- Ttn: (TS26, RNA in situ) PMID:24952961; (TS28, RNA in situ) PMID:24952961
- H4c9: (TS28, RT-PCR) PMID:21605641; (TS27, RT-PCR) PMID:21605641
- Rab11fip5: (TS28, knock-in reporter) PMID:24194600
- Ankib1: (TS28, knock-in reporter) PMID:24194600
- Tspan13: (TS23, RNA in situ) PMID:21267068
- Rorb: (TS28, RNA in situ) PMID:24952961; (TS26, RNA in situ) PMID:24952961; 3 more
- Limk1: (TS19, RNA in situ) PMID:24952961; (TS24, RNA in situ) PMID:24952961; 8 more
- St3gal5: (TS26, RT-PCR) PMID:17883393; (TS22, RT-PCR) PMID:17883393; 5 more
- Hipk4: (TS28, knock-in reporter) PMID:24194600
- Mnt: (TS21, RNA in situ) PMID:24952961; (TS24, RNA in situ) PMID:24952961; 3 more
- Rab23: (TS28, knock-in reporter) PMID:24194600
- Atp2c1: (TS28, northern) PMID:17597066
- Myt1l: (TS20, western) PMID:39395799; (TS20, RT-PCR) PMID:24214099; 19 more
- Usp10: (TS28, RT-PCR)
- Bcl9l: (TS28, RT-PCR) PMID:24982181
- Notch4: (TS19, RNA in situ) PMID:24952961; (TS28, RT-PCR); 5 more
- Mest: (TS22, RT-PCR) PMID:35867696; (TS22, RT-PCR) PMID:20168089; 16 more
- Wac: (TS27, western) PMID:37402055; (TS24, RT-PCR) PMID:37402055; 4 more
- Alcam: (TS24, RT-PCR) PMID:16923961; (TS19, RNA in situ) PMID:24952961; 7 more
- Slc6a7: (TS28, RT-PCR) PMID:19029042
- H4c1: (TS27, RT-PCR) PMID:21605641; (TS28, RT-PCR) PMID:21605641
- Mrpl12: (TS28, RT-PCR) PMID:32987154
- Prg4: (TS28, RNA in situ) PMID:24952961
- Mfsd8: (TS28, knock-in reporter) PMID:24194600
- Fmo1: (TS21, RNA in situ) PMID:24952961; (TS24, RNA in situ) PMID:24952961; 3 more
- Palb2 (partner and localizer of BRCA2): (TS28, knock-in reporter) PMID:24194600
- Cln5: (TS28, northern) PMID:15207259; (TS21, northern) PMID:15207259
- Dlc1: (TS28, northern) PMID:20199662; (TS28, RT-PCR) PMID:20199662; 1 more
- Gpr165: (TS28, RNA in situ) PMID:24952961; (TS26, RNA in situ) PMID:24952961; 2 more
- Zim1: (TS22, RT-PCR) PMID:20168089; (TS27, RT-PCR) PMID:10196374; 1 more
- Mir185: (TS28, RT-PCR) PMID:17597072
- Mrps5: (TS28, RT-PCR) PMID:32987154
- H3f3a: (TS28, knock-in reporter) PMID:10556297; (TS28, RT-PCR) PMID:26159997
- Atf5: (TS28, northern) PMID:12213205
- Gjc2 (gap junction protein, gamma 2): (TS28, RT-PCR) PMID:22513384; (TS28, northern) PMID:11501764; 1 more
- Stx3 (syntaxin 3): (TS19, RNA in situ) PMID:24952961; (TS26, RNA in situ) PMID:24952961; 4 more
- Hif3a: (TS27, RT-PCR) PMID:19642194; (TS26, RNA in situ) PMID:24952961; 6 more
- Slc39a8: (TS23, RNA in situ) PMID:21267068
- Dvl1: (TS20, RNA in situ) PMID:16487141; (TS21, RNA in situ) PMID:24952961; 6 more
- Hmgcr: (TS28, RT-PCR) PMID:19633360; (TS26, western) PMID:23000407; 3 more
- Hnf4g: (TS22, RNA in situ) PMID:21122108
- Afg3l2: (TS27, RT-PCR) PMID:16033648; (TS21, RT-PCR) PMID:16033648
- Abhd14a: (TS28, RT-PCR) PMID:14667578
- Cdk5: (TS27, western) PMID:20724472; (TS27, western) PMID:11517264; 23 more
- Adamts9 (ADAM metallopeptidase with thrombospondin type 1 motif 9): (TS19, RNA in situ) PMID:15939373
- Trnau1ap: (TS27, RT-PCR) PMID:16033648; (TS21, RT-PCR) PMID:16033648
- Raet1b: (TS18, RNA in situ) PMID:8982867
- Cacybp: (TS23, RNA in situ) PMID:21267068; (TS22, RT-PCR) PMID:25261685; 1 more
- Rpl6: (TS27, northern) PMID:7537974; (TS28, northern) PMID:7537974; 2 more
- Xdh: (TS28, RT-PCR) PMID:27914912
- Kiss1r: (TS28, RT-PCR) PMID:18948403
- Etos1: (TS23, RNA in situ) PMID:21267068
- Rabggtb (Rab geranylgeranyl transferase, b subunit): (TS20, RNA in situ) PMID:7544156; (TS21, RNA in situ) PMID:7544156; 2 more
- A2m: (TS28, RNA in situ) PMID:24952961; (TS21, RNA in situ) PMID:24952961; 3 more
- Carf: (TS25, RT-PCR) PMID:20519520; (TS28, knock-in reporter) PMID:24194600; 7 more
- Cdk2 (cyclin dependent kinase 2): (TS17, RT-PCR) PMID:28340616
- Tal2: (TS21, RNA in situ) PMID:24952961; (TS28, northern) PMID:9931488; 4 more
- BE135129: (TS28, RT-PCR) PMID:15112104
- Bag3: (TS28, knock-in reporter) PMID:24194600
- Aph1b: (TS23, RNA in situ) PMID:21267068; (TS24, RNA in situ) PMID:24952961; 4 more
- Sco1: (TS28, immunohistochemistry) PMID:20864674; (TS28, northern) PMID:20864674
- Susd4: (TS22, RNA in situ) PMID:15582152; (TS24, RNA in situ) PMID:15582152
- Rims3: (TS28, knock-in reporter) PMID:24194600
- Cckbr: (TS24, RNA in situ) PMID:24952961; (TS28, northern) PMID:10860839; 2 more
- Popdc3: (TS28, knock-in reporter) PMID:24194600
- Gabra2 (gamma-aminobutyric acid type A receptor subunit alpha 2): (TS24, RNA in situ) PMID:24952961; (TS26, western) PMID:10531433; 7 more
- Itga10: (TS28, RT-PCR) PMID:11731273
- Mettl22: (TS28, knock-in reporter) PMID:24194600
- Aire: (TS17, RNA in situ) PMID:12466854
- Farsb: (TS23, RNA in situ) PMID:21267068
- Cadm3: (TS20, RNA in situ) PMID:15939374; (TS24, RNA in situ) PMID:24952961; 11 more
- Mcam: (TS28, knock-in reporter) PMID:24194600
- Cmklr2: (TS28, knock-in reporter) PMID:24194600
- Telo2: (TS28, RT-PCR) PMID:18160036
- Hspa4l: (TS21, RT-PCR) PMID:17431699; (TS28, RT-PCR) PMID:17431699; 1 more
- Slc22a3 (solute carrier family 22 (organic cation transporter), member 3): (TS28, northern) PMID:9933568
- Gzf1: (TS28, northern) PMID:14522971
- Kat8: (TS28, northern) PMID:17517537; (TS22, western) PMID:32541879
- Slc1a1: (TS26, RNA in situ) PMID:24952961; (TS23, RNA in situ) PMID:21267068; 5 more
- Tmod3: (TS28, immunohistochemistry) PMID:12799133
- Sv2b: (TS28, western) PMID:8738414; (TS26, western) PMID:8738414; 5 more
- Gpatch1: (TS27, RT-PCR) PMID:16033648; (TS21, RT-PCR) PMID:16033648
- Arhgef3 (Rho guanine nucleotide exchange factor 3): (TS25, northern) PMID:12799088; (TS28, northern) PMID:12799088; 1 more
- Paxbp1: (TS23, RNA in situ) PMID:21267068; (TS23, RT-PCR) PMID:12466855; 3 more
- Arhgef7: (TS21, northern) PMID:12799088; (TS25, northern) PMID:12799088; 3 more
- Ticam1: (TS23, RT-PCR) PMID:22666391; (TS21, RT-PCR) PMID:22666391; 6 more
- Hes5: (TS19, RNA in situ) PMID:24952961; (TS19, RNA in situ) PMID:24146773; 7 more
- Nkx2-3: (TS22, RT-PCR) PMID:30089653; (TS22, RNA in situ) PMID:21122108
- Tcf25: (TS27, northern) PMID:12107429; (TS22, RNA in situ) PMID:12107429; 2 more
- Wnt10b: (TS20, northern) PMID:8875992; (TS28, northern) PMID:8875992; 1 more
- Mrps27: (TS28, RT-PCR) PMID:32987154
- Baiap2l2: (TS22, RNA in situ) PMID:34518561; (TS28, RNA in situ) PMID:34518561
- Notch1: (TS28, RNase protection) PMID:1425352; (TS19, RNA in situ) PMID:24952961; 17 more
- Cyp20a1: (TS28, RT-PCR) PMID:12745259
- Klf2: (TS26, RNA in situ) PMID:24952961; (TS19, RNA in situ) PMID:24952961; 3 more
- Gpr65: (TS28, RT-PCR)
- Rbbp7: (TS22, western) PMID:12376095; (TS28, RNase protection) PMID:7503932
- Gpnmb: (TS28, knock-in reporter) PMID:24194600
- Rasgrf1: (TS27, western) PMID:8299730; (TS28, knock-in reporter) PMID:24194600; 6 more
- Thbs2: (TS24, RNase protection) PMID:8400410; (TS21, RNase protection) PMID:8400410; 13 more
- Chuk: (TS28, RT-PCR); (TS28, RT-PCR) PMID:19703589
- Sf3a3: (TS28, RT-PCR) PMID:21283520; (TS23, RT-PCR) PMID:21283520; 1 more
- H4c8: (TS28, RT-PCR) PMID:21605641; (TS27, RT-PCR) PMID:21605641
- Sgk1: (TS21, RNA in situ) PMID:24952961; (TS19, RNA in situ) PMID:24952961; 3 more
- Septin6: (TS28, RT-PCR) PMID:22575789
- Mllt6: (TS28, RT-PCR) PMID:21170927; (TS28, northern) PMID:12438746; 1 more
- Flt3l: (TS27, RT-PCR) PMID:8896402; (TS28, northern) PMID:8145851; 2 more
- Chd5: (TS21, RT-PCR) PMID:24120991; (TS28, western) PMID:24120991; 3 more
- Eng: (TS28, RNA in situ) PMID:24952961; (TS19, RNA in situ) PMID:24952961; 4 more
- Aacs: (TS23, RNA in situ) PMID:21267068; (TS24, western) PMID:23000407; 2 more
- Gfap: (TS25, western) PMID:27709799; (TS25, western) PMID:25448545; 94 more
- Mrpl57 (mitochondrial ribosomal protein L57): (TS28, RT-PCR) PMID:32987154
- H4c3 (H4 clustered histone 3): (TS27, RT-PCR) PMID:21605641; (TS28, RT-PCR) PMID:21605641
- Kif7 (kinesin family member 7): (TS28, RT-PCR) PMID:24483844
- Cep295nl: (TS28, RT-PCR) PMID:16985004; (TS22, RNA in situ) PMID:16985004; 4 more
- C1qtnf5: (TS28, knock-in reporter) PMID:24194600; (TS28, RT-PCR) PMID:17122142
- Trpm4: (TS27, RT-PCR) PMID:22723178; (TS28, RT-PCR) PMID:22723178
- Msc: (TS28, RNase protection) PMID:9767165
- Map2k2 (mitogen-activated protein kinase kinase 2): (TS28, western) PMID:9149902; (TS22, RNA in situ) PMID:9149902; 3 more
- Dlk2: (TS23, RNA in situ) PMID:21267068
- Osbpl8: (TS28, RT-PCR) PMID:12215260
- Lpar3: (TS22, RT-PCR) PMID:11313151; (TS21, RNA in situ) PMID:12401212; 7 more
- Rtkn2: (TS26, western) PMID:40064846; (TS28, RT-PCR) PMID:11740862; 3 more
- Cops3 (COP9 signalosome subunit 3): (TS28, northern) PMID:12972600
- Ralyl: (TS23, RNA in situ) PMID:21267068
- Nsd3 (nuclear receptor binding SET domain protein 3): (TS28, knock-in reporter) PMID:24194600
- Dagla: (TS28, RT-PCR) PMID:20837524
- Rtn4r: (TS27, western) PMID:20573699; (TS21, RT-PCR) PMID:14664809; 12 more
- Tcf21: (TS24, RNA in situ) PMID:24952961; (TS28, northern) PMID:9545526; 2 more
- Kif11: (TS17, knock-in reporter) PMID:18474226; (TS19, knock-in reporter) PMID:18474226
- Elk4: (TS26, RNA in situ) PMID:24952961; (TS28, RNA in situ) PMID:24952961; 3 more
- Snrk: (TS17, RNA in situ) PMID:12234663; (TS22, RNA in situ) PMID:15582152; 2 more
- Map2: (TS19, RNA in situ) PMID:24952961; (TS24, immunohistochemistry) PMID:15749080; 36 more
- Yap1: (TS26, western) PMID:39417621; (TS21, RT-PCR) PMID:23863479; 2 more
- Mir92-2: (TS28, RT-PCR) PMID:17597072
- Nup37: (TS28, knock-in reporter) PMID:24194600
- Rn7sk: (TS26, RT-PCR) PMID:29091296; (TS22, RT-PCR) PMID:29091296; 5 more
- Mpp4: (TS19, RNA in situ) PMID:12127943
- Tfcp2: (TS21, RNA in situ) PMID:24952961; (TS28, western) PMID:8157699; 5 more
- Traf6: (TS27, RT-PCR) PMID:16033648
- Uchl4: (TS28, RT-PCR) PMID:29590634
- Igsf21: (TS28, western) PMID:28864826; (TS28, RT-PCR) PMID:28864826; 3 more
- Nol12: (TS28, northern) PMID:16430885
- Lcp1 (lymphocyte cytosolic protein 1): (TS28, knock-in reporter) PMID:24194600
- Asb4: (TS23, RT-PCR) PMID:11820791; (TS22, RT-PCR) PMID:20168089; 1 more
- Nosip: (TS21, western) PMID:28663132
- Ywhah: (TS28, RT-PCR)
- Ptpn23: (TS28, northern) PMID:12051830
- Ldb2: (TS21, RNA in situ) PMID:24952961; (TS28, RNA in situ) PMID:24952961; 2 more
- Amigo1: (TS28, RNA in situ) PMID:12629050; (TS28, RNA in situ) PMID:24952961; 6 more
- Slc4a8 (solute carrier family 4 (anion exchanger), member 8): (TS23, RNA in situ) PMID:21267068
- Rtl1: (TS26, northern) PMID:19264764; (TS22, RNA in situ) PMID:15716091; 6 more
- Kcnma1: (TS28, RT-PCR) PMID:31202927; (TS28, RT-PCR); 1 more
- Herc1: (TS23, RNA in situ) PMID:21267068
- Grm3 (glutamate receptor, metabotropic 3): (TS24, RNA in situ) PMID:24952961; (TS28, RNA in situ) PMID:24952961; 6 more
- 1700025G04Rik: (TS23, RNA in situ) PMID:21267068
- Ccbe1: (TS28, RNA in situ) PMID:41565812
- Nefl: (TS18, northern) PMID:3103856; (TS28, RT-PCR); 6 more
- Hacl1: (TS28, northern) PMID:11171065; (TS22, northern) PMID:11171065; 1 more
- Pcdhb16 (protocadherin beta 16): (TS24, RT-PCR) PMID:18279309; (TS17, RT-PCR) PMID:18279309; 8 more
- Loxl2: (TS26, RNA in situ) PMID:24952961; (TS28, RNA in situ) PMID:24952961; 3 more
- Esrra: (TS21, RNA in situ) PMID:24952961; (TS26, RNA in situ) PMID:24952961; 9 more
- Kti12: (TS28, knock-in reporter) PMID:24194600
- Dmbt1: (TS28, western) PMID:10444583; (TS28, northern) PMID:10444583
- Nr1h2 (nuclear receptor subfamily 1, group H, member 2): (TS24, RNA in situ) PMID:24952961; (TS21, RNA in situ) PMID:24952961; 2 more
- Hsd17b2: (TS28, northern) PMID:9224647
- Ehhadh (enoyl-Coenzyme A, hydratase/3-hydroxyacyl Coenzyme A dehydrogenase): (TS26, northern) PMID:11171065; (TS28, northern) PMID:11171065; 2 more
- Mogs: (TS28, knock-in reporter) PMID:24194600
- Rfx2 (regulatory factor X, 2 (influences HLA class II expression)): (TS20, RT-PCR) PMID:29298325
- Wwtr1: (TS28, RNA in situ) PMID:24952961; (TS21, western) PMID:23863479; 5 more
- Rpl37a: (TS28, RT-PCR) PMID:32299058
- Gatad1: (TS28, RNA in situ) PMID:24952961; (TS28, northern) PMID:12062807; 4 more
- Abat: (TS19, RNA in situ) PMID:24952961; (TS28, RNA in situ) PMID:24952961; 3 more
- Tef: (TS24, RNA in situ) PMID:24952961; (TS26, RNA in situ) PMID:24952961; 2 more
- Gmnn: (TS26, western) PMID:16924111; (TS28, northern) PMID:16924111; 5 more
- Hadh: (TS28, RT-PCR)
- Erbb2: (TS24, RNA in situ) PMID:24952961; (TS26, RNA in situ) PMID:24952961; 3 more
- Selenof: (TS26, RT-PCR) PMID:21858002
- Lyz2: (TS26, RNA in situ) PMID:24952961; (TS28, RNA in situ) PMID:24952961; 2 more
- Zbtb16: (TS19, RNA in situ) PMID:24952961; (TS27, RT-PCR) PMID:7892256; 9 more
- Anapc7: (TS23, western) PMID:34942119; (TS27, western) PMID:34942119; 1 more
- Fscn1: (TS24, RT-PCR) PMID:19343791; (TS28, western) PMID:7738015; 8 more
- Uqcrh: (TS23, RNA in situ) PMID:21267068; (TS25, RNA in situ) PMID:14651920; 2 more
- Gprasp2: (TS24, western) PMID:24569167
- Bcl2l10: (TS27, RT-PCR) PMID:9829980; (TS23, RNA in situ) PMID:9829980; 2 more
- Syne1: (TS28, RT-PCR) PMID:22826121
- Irs1: (TS28, northern) PMID:9508089; (TS28, RT-PCR)
- Gsg1l: (TS28, RNA in situ) PMID:24952961; (TS19, RNA in situ) PMID:24952961; 4 more
- Chmp3 (charged multivesicular body protein 3): (TS28, knock-in reporter) PMID:24194600
- Ikzf4: (TS24, RNA in situ) PMID:15582152; (TS22, RNA in situ) PMID:15582152; 6 more
- Gdf10: (TS28, RNA in situ) PMID:24952961; (TS19, RNA in situ) PMID:24952961; 3 more
- Hapln2: (TS28, northern) PMID:14550776; (TS28, northern) PMID:11027579
- Rapgef3 (Rap guanine nucleotide exchange factor (GEF) 3): (TS27, RT-PCR) PMID:17557924; (TS26, RT-PCR) PMID:17557924; 1 more
- Tmtc3: (TS28, knock-in reporter) PMID:24194600
- Klf3: (TS28, RT-PCR)
- Sf3a1: (TS21, RT-PCR) PMID:16033648
- Dcc: (TS19, western) PMID:22782894; (TS23, RNA in situ) PMID:28250456; 14 more
- Tdpoz2: (TS24, RNA in situ) PMID:15582152; (TS22, RNA in situ) PMID:15582152
- Rpl30: (TS28, RT-PCR) PMID:32299058
- F13a1: (TS22, RNA in situ) PMID:34321999
- Prex1: (TS28, northern) PMID:15858067; (TS21, northern) PMID:15858067; 1 more
- Mpp3: (TS23, RNA in situ) PMID:21267068; (TS28, knock-in reporter) PMID:24194600
- Tcf7l1: (TS24, RNA in situ) PMID:24952961; (TS21, RNA in situ) PMID:24952961; 2 more
- Adamts1: (TS23, RT-PCR) PMID:12466855; (TS25, northern) PMID:16061471; 9 more
- Ripk3: (TS28, northern) PMID:10490590; (TS20, immunohistochemistry) PMID:21368761
- Nek3: (TS28, western) PMID:19509051; (TS23, western) PMID:19509051; 4 more
- Gabra4: (TS22, RT-PCR) PMID:10078620; (TS27, RT-PCR) PMID:10078620; 8 more
- Cacna1i: (TS28, RT-PCR) PMID:11897840; (TS28, knock-in reporter) PMID:24194600
- Parm1: (TS28, RNA in situ) PMID:24952961; (TS19, RNA in situ) PMID:24952961; 3 more
- Wdr11: (TS17, RNA in situ) PMID:20887964; (TS20, RNA in situ) PMID:20887964; 1 more
- Hivep3: (TS24, RNA in situ) PMID:24952961; (TS26, RNA in situ) PMID:24952961; 2 more
- Ano6: (TS20, RNA in situ) PMID:19059364; (TS26, RNA in situ) PMID:19059364; 5 more
- Cab39l: (TS28, knock-in reporter) PMID:24194600
- Npy5r: (TS28, RNase protection) PMID:9722158; (TS27, RNase protection) PMID:9722158; 4 more
- Nf2: (TS28, western) PMID:15797715; (TS21, western) PMID:23863479; 3 more
- Fstl1: (TS26, RNA in situ) PMID:24952961; (TS21, RNA in situ) PMID:24952961; 5 more
- H2-M5 (histocompatibility 2, M region locus 5): (TS28, RT-PCR) PMID:18416856
- Adra2b: (TS28, RNA in situ) PMID:24952961; (TS26, RNA in situ) PMID:24952961
- 1810041H14Rik: (TS28, RT-PCR) PMID:29716997
- Napepld: (TS28, RT-PCR) PMID:20837524
- Klhdc7a: (TS28, knock-in reporter) PMID:24194600
- Slc22a21: (TS28, RT-PCR) PMID:11010964
- Fkbp3: (TS28, northern) PMID:15908283
- Ap2b1 (adaptor-related protein complex 2, beta 1 subunit): (TS28, RT-PCR) PMID:12383505
- Hmgb1: (TS24, RNA in situ) PMID:24952961; (TS26, RNA in situ) PMID:24952961; 3 more
- Alkal2 (ALK and LTK ligand 2): (TS23, RNA in situ) PMID:37291945; (TS23, RT-PCR) PMID:37291945; 2 more
- Dnmt3l: (TS28, northern) PMID:12787504; (TS28, RT-PCR) PMID:11306809; 1 more
- Sla: (TS28, northern) PMID:7543898
- Klhl24: (TS23, RNA in situ) PMID:21267068
- Mthfsl: (TS28, knock-in reporter) PMID:24194600
- Itga3: (TS28, RT-PCR); (TS21, RNA in situ) PMID:24952961; 4 more
- Hdac10: (TS28, RT-PCR) PMID:28028172; (TS23, RNA in situ) PMID:21267068; 1 more
- E2f4: (TS21, RNA in situ) PMID:24952961; (TS21, RNA in situ) PMID:9376316; 4 more
- Six3: (TS19, RNA in situ) PMID:24952961; (TS21, RT-PCR) PMID:30581079; 7 more
- Sh3rf3: (TS23, RNA in situ) PMID:21267068
- Wdfy3: (TS22, western) PMID:30428088; (TS22, RT-PCR) PMID:36897941; 1 more
- Fam13b (family with sequence similarity 13, member B): (TS28, knock-in reporter) PMID:24194600
- Ccne2: (TS28, RT-PCR) PMID:24982181
- Letm1: (TS21, RNA in situ) PMID:10486213
- Cd22: (TS28, RT-PCR)
- Mt3: (TS28, northern) PMID:8600611; (TS28, northern) PMID:8720110
- Cbx4: (TS28, knock-in reporter) PMID:24194600
- Ggps1: (TS20, RT-PCR) PMID:29444209; (TS20, western) PMID:29444209
- Ctu1: (TS28, RNA in situ) PMID:34518561
- Rock1: (TS28, northern) PMID:17606625; (TS28, northern) PMID:8772201; 3 more
- Ca7: (TS28, knock-in reporter) PMID:24194600; (TS28, RT-PCR) PMID:23233153
- Nfe2l2: (TS28, northern) PMID:8943040; (TS26, RNA in situ) PMID:24952961; 4 more
- Raly: (TS21, RT-PCR) PMID:16033648; (TS27, RT-PCR) PMID:16033648
- Ism1: (TS27, RT-PCR) PMID:24675886; (TS28, RT-PCR) PMID:24675886
- Mtfr2: (TS23, RT-PCR) PMID:20568109
- Suv39h2 (suppressor of variegation 3-9 2): (TS28, northern) PMID:11094092
- Efhc1: (TS21, northern) PMID:18164683; (TS27, western) PMID:18164683; 11 more
- Rif1: (TS28, northern) PMID:15042697
- Psph: (TS28, knock-in reporter) PMID:24194600
- Ptk2: (TS28, RT-PCR); (TS28, RT-PCR) PMID:16889663; 16 more
- Tm9sf3: (TS28, immunohistochemistry) PMID:38719197
- Csrp3: (TS28, northern) PMID:9815145
- Ca14: (TS28, RT-PCR) PMID:23233153
- Agbl2: (TS27, RT-PCR) PMID:16952463; (TS25, RT-PCR) PMID:16952463; 1 more
- Tcf7: (TS28, RNA in situ) PMID:24952961; (TS21, RNA in situ) PMID:24952961; 4 more
- Hoxa2: (TS24, RNA in situ) PMID:24952961; (TS28, RT-PCR); 6 more
- Rps20: (TS28, RT-PCR) PMID:15953540
- Dbr1: (TS28, knock-in reporter) PMID:24194600
- Chka: (TS28, RT-PCR) PMID:34702858; (TS18, RT-PCR) PMID:34702858; 4 more
- Trim3: (TS28, knock-in reporter) PMID:24194600
- Stmn2: (TS27, RNA in situ) PMID:8221886; (TS27, RT-PCR) PMID:1438949; 2 more
- Sall1: (TS28, RNase protection) PMID:11231076; (TS28, northern) PMID:10965108
- Gsk3b: (TS27, western) PMID:12065620; (TS23, RNA in situ) PMID:21267068; 19 more
- Cfap90 (cilia and flagella associated protein 90): (TS23, RNA in situ) PMID:21267068
- Cep152: (TS20, RT-PCR) PMID:20598275; (TS23, western) PMID:35259752; 5 more
- Nes: (TS24, northern) PMID:11566362; (TS23, western) PMID:31150727; 41 more
- Mdm2: (TS28, RT-PCR); (TS28, RT-PCR) PMID:8660994; 1 more
- Duox1: (TS17, immunohistochemistry) PMID:20233719; (TS28, western) PMID:20233719; 2 more
- Cfap299: (TS28, knock-in reporter) PMID:24194600
- Mrpl44 (mitochondrial ribosomal protein L44): (TS21, RT-PCR) PMID:16033648; (TS28, RT-PCR) PMID:32987154; 1 more
- Pprc1: (TS21, RT-PCR) PMID:16033648; (TS27, RT-PCR) PMID:16033648
- Canx: (TS25, RT-PCR) PMID:18528784; (TS28, western) PMID:31388001; 9 more
- Gpr101: (TS26, RNA in situ) PMID:24952961; (TS28, RNA in situ) PMID:24952961; 1 more
- Ythdf2: (TS25, RT-PCR) PMID:29855337; (TS20, RT-PCR) PMID:29855337; 3 more
- Stxbp1: (TS25, western) PMID:32073399; (TS28, western) PMID:12897243; 3 more
- Jtb: (TS20, RNA in situ) PMID:41155247; (TS28, knock-in reporter) PMID:24194600
- Inppl1: (TS23, RT-PCR) PMID:10610720; (TS28, RT-PCR) PMID:10610720
- Met: (TS21, RNA in situ) PMID:24952961; (TS24, RNA in situ) PMID:24952961; 4 more
- Tafa1: (TS27, knock-in reporter) PMID:32123192; (TS28, knock-in reporter) PMID:32123192; 2 more
- Mybpc1: (TS26, RNA in situ) PMID:24952961; (TS19, RNA in situ) PMID:24952961; 3 more
- Selenot: (TS26, RT-PCR) PMID:21858002
- Flot2: (TS28, RT-PCR)
- Adgrf4: (TS28, RT-PCR) PMID:22837050
- Il16: (TS26, RNA in situ) PMID:24952961; (TS28, RNA in situ) PMID:24952961
- Snrpa1: (TS27, RT-PCR) PMID:16033648; (TS21, RT-PCR) PMID:16033648; 1 more
- Cblc: (TS28, northern) PMID:11162497; (TS28, RNA in situ) PMID:11162497
- Gata4: (TS28, RT-PCR) PMID:20041118
- Irak1 (interleukin-1 receptor-associated kinase 1): (TS24, RT-PCR) PMID:34589086; (TS22, RT-PCR) PMID:34589086; 7 more

Structure: brain
Identifier: EMAPA:16894
Parent terms: is a organ; part of central nervous system; part of head
Child terms with annotated genes: forebrain (9265); hindbrain (7018); midbrain (5710); brain venous system (4); brain meninges (305); brain ventricle (649); brain floor plate (10); brainstem (2765); brain ventricular layer (3784); brain marginal layer (11); brain mantle layer (42); choroid plexus (2708); brain subventricular zone (1341); midbrain-hindbrain junction (202); brain blood vessel (87); brain ependyma (126); brain gray matter (7433); brain vascular element (180); brain white matter (337); circumventricular organ (13); forebrain-midbrain boundary region (1002); brain roof plate (1935); brain ventricle and choroid plexus (2866); neuromere (282)
